sebum secreting cell proliferation
Rattus norvegicus, Gene Ontology annotations

The multiplication or reproduction of sebocytes by cell division, resulting in the expansion of their population. A sebocyte is an epithelial cell that makes up the sebaceous glands, and secrete sebum.

Identifier: GO:1990654
Parent terms: is a epithelial cell proliferation
Aspect: biological process
Evidence codes: ISO sequence orthology

Genes annotated directly (1):
- Prdm1 (PR/SET domain 1): acts upstream of or within, ISO
